Set: PMC11118191__F2
Species: Homo sapiens
Database: Harmonizome dataset PFOCR Pathway Figure Associations 2024
Description: Overview of USP36-mediated signaling pathways (Pathway Figure Optical Character Recognition, )
Study: PMC11118191
Link: https://pfocr.wikipathways.org/figures/PMC11118191__F2.html
Set type: pathway
Association: protein-pathway associations extracted from figures in published literature
Measurement: association by literature curation

Genes (11):
- MDM2 (MDM2 proto-oncogene)
- ANKRD1 (ankyrin repeat domain 1)
- USP36 (ubiquitin specific peptidase 36)
- SOD2 (superoxide dismutase 2)
- FXR1 (FMR1 autosomal homolog 1)
- LATS1 (large tumor suppressor kinase 1)
- PARP1 (poly(ADP-ribose) polymerase 1)
- HK2 (hexokinase 2)
- MST1 (macrophage stimulating 1)
- CEP63 (centrosomal protein 63)
- LATS2 (large tumor suppressor kinase 2)
